GO term: otolith morphogenesis
Species: Homo sapiens
Database: Gene Ontology annotations
Description: The process in which the anatomical structures of an otolith are generated and organized.
Identifier: GO:0032474
Parent terms: is a embryonic morphogenesis; part of inner ear morphogenesis; part of otolith development
Child terms with annotated genes: otolith formation (2)
Aspect: biological process
Evidence codes: IBA biological aspect of ancestor

Genes annotated directly (1):
- TTC39C (tetratricopeptide repeat domain 39C): involved in, IBA

Further genes annotated to more specific terms (2):
- OTOP1 (otopetrin 1)
- SLC44A4 (solute carrier family 44 member 4)
